chloride channel complex (GO:0034707)
Caenorhabditis elegans, WormEnrichr library GO Cellular Component AutoRIF

Set type: genes linked to the term through PubMed papers that mention both

Genes (21):
clh-1, mod-1, avr-14, slo-1, che-6, clh-3, unc-7, unc-49, pgp-6, nrx-1, exp-1, tax-4, ser-4, clh-2, tax-2, clh-4, nlg-1, dop-2, egl-19, madd-4, cng-3
